# middle lobe syndrome

Organism: Caenorhabditis elegans
Source: Alliance of Genome Resources disease annotations
Evidence codes: IEA electronic annotation

A lung disease that is defined as a recurrent or chronic collapse of the right middle lobe, right upper lobe or lingula of the lung. It is caused by endobronchial tumour, granulomatous infections, lymphadenopathy, foreign bodies, endobronchial silicotic nodules, inspissated mucus associated with cystic fibrosis or inflammation as a result of an infection.

Associated genes (1):
- sem-4 (Spalt-like protein sem-4): implicated via orthology, IEA based on SALL1 (Hsa)

Identifier: DOID:2810
Synonyms: Brock's syndrome; Brocks Syndrome; Brock Syndrome; middle lobe syndromes
Parent terms: is a syndrome; is a lung disease; is a Pulmonary Atelectasis
